Organism: Homo sapiens
Source: miEAA, GO Annotations indirect mature

microRNAs (15):
- hsa-miR-106b-5p
- hsa-miR-1229-3p
- hsa-miR-149-5p
- hsa-miR-151a-5p
- hsa-miR-193b-3p
- hsa-miR-25-3p
- hsa-miR-30b-5p
- hsa-miR-361-5p
- hsa-miR-425-5p
- hsa-miR-548b-3p
- hsa-miR-615-3p
- hsa-miR-744-5p
- hsa-miR-877-3p
- hsa-miR-92a-3p
- hsa-miR-99a-5p

microRNA set: cis assembly of pre-catalytic spliceosome (GO:0000354)
